# primary ciliary dyskinesia 52

Organism: Rattus norvegicus
Source: Alliance of Genome Resources disease annotations
Evidence codes: IEA electronic annotation

A primary ciliary dyskinesia characterized by laterality defects and mild respiratory symptoms due to subtle ciliary beating defects that has material basis in homozygous or compound heterozygous mutation in the DAW1 gene on chromosome 2q36.

Associated genes (1):
- Daw1 (dynein assembly factor with WD repeats 1): implicated via orthology, IEA based on DAW1 (Hsa)

Identifier: DOID:0070765
Synonyms: CILD52; DAW1-related disorder; primary ciliary dyskinesia 52, with or without situs invertus
Parent terms: is a autosomal recessive disease; is a primary ciliary dyskinesia
